# positive regulation of filopodium assembly

Organism: Xenopus tropicalis
Source: Gene Ontology annotations
Aspect: biological process
Evidence codes: IBA biological aspect of ancestor; ISS sequence or structural similarity

Any process that activates or increases the frequency, rate or extent of the assembly of a filopodium, a thin, stiff protrusion extended by the leading edge of a motile cell such as a crawling fibroblast or amoeba, or an axonal growth cone.

Genes annotated directly (1):
- fmr1 (fragile X messenger ribonucleoprotein 1): acts upstream of or within, ISS

Genes annotated directly: involved in, IBA (6):
mien1, myo3b, myo3a, palm, dock11, nrp1

Identifier: GO:0051491
Synonyms: positive regulation of filopodia biosynthesis; positive regulation of filopodia formation; positive regulation of filopodium formation; up regulation of filopodium formation; up-regulation of filopodium formation; upregulation of filopodium formation
Parent terms: is a regulation of filopodium assembly; is a positive regulation of plasma membrane bounded cell projection assembly
Regulates: positively regulates filopodium assembly
